Rex2 (reduced expression 2)
Mus musculus, DoRothEA, low-confidence levels D and E

Confidence scale: A (highest, curated) to E (lowest, predicted from motifs or co-expression)

Confidence E, positive mode of regulation (220):
Eif3h, Fbxw4, Mill2, Akt3, Inpp5a, Scmh1, Grik5, Kank2, Add1, Efemp2, Nacad, Map3k3, Czib, Ppif, Ttf1, Kat8, Zrsr2-ps1, Ctsb, Cramp1, Lamb2, Tcea2, Nt5c3b, Zfp28, Usp13, Nfatc4,
Lgi4, Ngdn, Habp4, Tmem50b, Anks3, Parp6, Cdkn1b, H2az2, Nek9, Sgf29, Fcgr3, Fkbp8, Vps72, Zfp637, Ccnb1ip1, Bivm, Vamp2, Phf1, Amz2, Hrc, Ctsf, Lama5, Prrt1, Rpl14, Scamp2,
Taf3, Tomm7, Rpl22, Eif3f, Zfp7, Iscu, Zfp9, Arl3, Aamdc, Negr1, Maml1, Pfdn5, Ezh1, Aip, Trpc1, Radil, Zkscan17, Cdadc1, Tmem8b, Dipk1b, Tulp3, Eif3l, Sorbs3, Piwil4, Arl6ip4,
Rpl19, Tns2, Brd3os, Arhgap10, Mrps21, Parl, Rps25, Fxyd1, Pcnp, Copg1, Alkbh1, Ssbp2, Anapc16, Clpb, Pde1a, Crtap, Ercc5, Map7d3, Zc3h10, Xpa, Plcg1, Cln5, Naca, Zbtb4, Magi2,
Zfp2, Pcbp4, Tspyl2, Eid2b, Lrch1, Ilkap, Commd6, Tsc22d1, Wnt6, Eif3g, Eno2, H2aj, Rps27rt, Evc2, Cep68, Zfp358, Tars3, Acbd4, Cbx7, Cacnb1, Sobp, Vdac1, Dhcr7, Gprasp1, Numbl,
Tnfsf12, Cers5, Arhgef25, Fbxo31, Tceal1, Maf1, Slc25a38, Mast2, Sarnp, Rpl37, Zfp438, Terf2ip, Cdipt, Crtc3, Ppp1r3f, Rab11fip3, Timm9, Nr2f2, Zcwpw1, Gtf2ird2, Cry2, Hid1, Arhgef17, Efhd1, Pou6f1,
Prkra, Il11ra1, Rnf180, Helq, St6galnac6, Thyn1, Enkd1, Uvrag, Hand2, Spata6, Mecp2, Apbb1, Dph7, Rbm47, Zfp763, Dtx3, Epc1, Dcp1b, Csnk1e, Zfp251, Stmn4, Flt3l, Zkscan14, Cfap36, Tubg2,
Caml, Rpl4, Mill1, Il11ra2, Rgs11, Lrch2, Tmem240, 4933427D14Rik, Klhdc1, Prpf3, Zscan21, Zfp647, Pkd2, Phf2, Fmc1, 2510002D24Rik, Spry2, Npr2, Nenf, Zfand1, Emd, Fcgr2b, Uimc1, Cryzl1, Thoc1,
Mob2, Mutyh, Rpl29, Ing1, P4hb, Dnajc18, Zscan18, Ampd3, 4933405L10Rik, Rnf5, Rragb, Rras, Cdk9, Gon4l, Eif4enif1, Thap7, Trpv4, Lims2, Tmod2, Snrpn
